Organism: Xenopus tropicalis
Source: Alliance of Genome Resources disease annotations
Evidence codes: IEA electronic annotation

Associated genes (1):
- ptrhd1 (peptidyl-tRNA hydrolase domain containing 1): implicated via orthology, IEA based on PTRHD1 (Hsa)

Disease: secondary Parkinson disease
Conditions which feature clinical manifestations resembling primary Parkinson's disease that are caused by a known or suspected condition. Examples include parkinsonism caused by vascular injury, drugs, trauma, toxin exposure, neoplasms, infections and degenerative or hereditary conditions. Clinical features may include bradykinesia, rigidity, parkinsonian gait, and masked facies. In general, tremor is less prominent in secondary parkinsonism than in the primary form. (From Joynt, Clinical Neurology, 1998, Ch38, pp39-42)
Identifier: DOID:13548
Synonyms: atherosclerotic parkinsonism; disorder presenting primarily with parkinsonism; secondary Parkinson's disease; secondary parkinsonism; Secondary Vascular Parkinson's Disease; secondary vascular Parkinson disease
Parent terms: is a Parkinsonism; is a neurodegenerative disease
